Gene set: myelinating Schwann cell
Species: Danio rerio
Database: FishEnrichr library Phenotype GeneRIF
Set type: genes linked to the term through PubMed papers that mention both

Genes (10):
adgrg1, adgrg6, chd7, dync1h1, gle1, gna12a, gna13a, pard3ab, sec63, sox10
